Organism: Macaca mulatta
Source: Gene Ontology annotations
Aspect: biological process
Evidence codes: IEA electronic annotation

Genes annotated directly (1):
- ST3GAL1 (ST3 beta-galactoside alpha-2,3-sialyltransferase 1): involved in, IEA

GO term: memory B cell differentiation
The process in which a B cell acquires the specialized features of a memory B cell. Memory B cells are cells that can respond rapidly to antigen re-exposure by production of high-affinity antibody.
Identifier: GO:0002319
Synonyms: memory B lymphocyte differentiation; memory B-cell differentiation; memory B-lymphocyte differentiation
Parent terms: is a mature B cell differentiation involved in immune response; is a immunological memory formation process
